GO term: RNA stabilization
Species: Arabidopsis thaliana
Database: Gene Ontology annotations
Description: Prevention of degradation of RNA molecules.
Identifier: GO:0043489
Parent terms: is a regulation of RNA stability; is a negative regulation of RNA catabolic process
Child terms with annotated genes: mRNA stabilization (14)
Aspect: biological process
Evidence codes: IBA biological aspect of ancestor; IMP mutant phenotype

Genes annotated directly (4):
- CP29 (chloroplast RNA-binding protein 29): acts upstream of or within, IMP PMID:23110894 | involved in, IMP PMID:23110894
- PDE338 (Nucleic acid-binding proteins superfamily): involved in, IMP PMID:30962391; IBA
- PGR3 (proton gradient regulation 3): acts upstream of or within, IMP PMID:21457370
- RBP31 (31-kDa RNA binding protein): acts upstream of or within, IMP PMID:23110894

Further genes annotated to more specific terms (13):
ECT5, UBA2A, ECT8, PAB2, ECT3, UBA1A, MRL1, LARP1a, AT2G17975, ECT2, ECT10, ECT4, AT2G18940
